microRNA set: RNA 2'-O-methyltransferase activity
Species: Homo sapiens
Database: miEAA, miRPathDB GO Molecular function mature

microRNAs (1):
hsa-miR-33a-3p
